lipoprotein particle receptor binding
Homo sapiens, Harmonizome dataset GO Molecular Function Annotations 2025

Interacting selectively and non-covalently with a lipoprotein particle receptor. (Gene Ontology, GO_0070325)

Link: http://amigo.geneontology.org/amigo/term/GO:0070325
Set type: molecular function
Association: gene-molecular function associations from curated gene annotations
Measurement: association by literature curation

Genes (30):
ANKRA2 AP2A1 AP2M1 APBB1 APBB3 APOA1 APOA2 APOA5 APOB APOC3 APOE APP C1D CLTC CLU CSRP1 DKK1 DNAJA1 HSP90B1 HSPG2 LANCL1 LDLRAP1 LRPAP1 MESD PCSK9
PICALM RELN SACS SNX17 SYT1
